edrophonium
Homo sapiens, DSigDB

Evidence: text mining of abstracts

Genes named with it (3):
- AATF (apoptosis antagonizing transcription factor): PMID 21747139, 21397501, 24220173, 21236521, 21236521, 20046005
- ACHE (acetylcholinesterase (Yt blood group)): PMID 21788239, 22798513, 21747139, 21499785, 21397501, 23531066
- THM (thymoma): PMID 23376659, 21747139, 21969350, 23172384, 23719986
